# maintenance of cell polarity

Organism: Gallus gallus
Source: Gene Ontology annotations
Aspect: biological process
Evidence codes: IEA electronic annotation

The maintenance of established anisotropic intracellular organization or cell growth patterns.

Genes annotated directly (3):
- ATN1 (atrophin 1): involved in, IEA
- DLG5 (discs large MAGUK scaffold protein 5): involved in, IEA
- NCKAP1L (NCK associated protein 1 like): involved in, IEA

Further genes annotated to more specific terms (2):
- CRB2 (crumbs 2, cell polarity complex component)
- SLC9A3R1 (SLC9A3 regulator 1)

Identifier: GO:0030011
Parent terms: is a establishment or maintenance of cell polarity
Child terms with annotated genes: maintenance of apical/basal cell polarity (2)
